Transcription factor: FOXP2 (forkhead box P2)
Species: Homo sapiens
Database: ChEA3, GTEx co-expression library
Content: the 300 genes whose expression follows the factor's most closely across GTEx samples

Co-expressed genes (299):
TACR2 PGM5 EML1 BTC ATP2B4 SMTN MYLK SEMA3A HAND2-AS1 ROR2 SYNM PLA2G2C HAND2 MRGPRF MAB21L2 NRP2 BAG2 NT5DC3 TEAD3 NKX3-2 FENDRR HOXB-AS3 LIMS2 FOXF1 CACNA1H
TGFB1I1 KLHL23 CNN1 ACTG2 KCNMB1 KCNMA1 SPOP SAXO6 TBC1D1 KCNQ4 STON1 GJC1 SYDE2 PDZRN3 MYH11 SVIL MYL6 ILK KANK2 ATL2 SMIM28 SLMAP PPP1R12A PTGFRN FOXF2
PARVA BMPR1A TTC23 PPP1R12B CCDC9B BMP3 TSPAN2 ANTXR2 HAND1 PTBP2 TES PDLIM7 DHX35 HOXB3 SRF MEIS1 PRICKLE2 LINC01798 RAB23 CALD1 ABL1 EPHA7 CHRM3 WWTR1 PLEKHO1
PALLD RNF150 PBX1 FOXP1 METTL24 SERTAD4-AS1 MYOCD HOXB4 JMY FBXL22 CSRP1 PRUNE2 GLP2R FZD7 DES SCMH1 NXN RAP1A PTGS1 TNRC18 PDZRN4 CACNA1C STON1-GTF2A1L SORBS1 RBPMS
ARHGEF25 ANKFY1 MYL9 PGM5-AS1 FBXO30 PDE5A SYNPO2 ANKS1A SSC5D ACTN1 HOXB2 SAE1 BOC NTSR1 NKX2-3 SETD1B CHRM2 DIP2C VCL DCP1B ARHGEF26 LINC01797 USP12 TOR1AIP1 CCDC69
TRMT61A ZNF219 SEMA3E DPYSL3 GTF2A1L DENND2B KLHL42 LMOD1 CAB39L LPP LBR ADAM33 KIZ MSRB3 GLI3 GUCY1A1 MRGPRF-AS1 EMILIN1 GPC4 RRP8 OLFML2A ITGA1 ZEB1 MID1 LINC01799
FERMT2 MAMDC2 WLS LINC01581 DCHS1 TAB2 SUPT20HL1 JPH2 HOXA3 CORO1C GPR21 PNCK UNC45A VEZF1 SEMA3C TSHZ3 NIBAN1 PPP1R12C CHMP3 DVL3 HOXA2 PDLIM4 LRRC3-DT CC2D2A KITLG
HOXA4 SPEG MAF1 TTC28-AS1 LINC01475 LINC01082 MOB2 VIP MANBAL ATF4 SACK1D MLXIP TPM1 COL6A1 BCHE DORIP1 DIXDC1 GOLPH3 PARD3 TMEM252 NSMCE4A SMC2-DT UBE2Q2 LSM11 LRIG1
EHBP1L1 ADAMTS9-AS1 DIP2C-AS1 SELENOM HSPB8 HDAC4 ANGPTL1 MEIS2 SLC29A1 TIPE1 CD27-AS1 MAP3K20 CBY1 WNT9A NME4 JCAD COL24A1 AMOTL1 ARHGAP10 PBX3 USP3-AS1 TPCN2 AFAP1 CDK8 DPT
MRGPRD DMPK CAMK2G LZTS2 SLC5A7 PCDH7 HMCN2 SETBP1 ZC4H2 RASSF3 LRCH2 ARMC9 TEAD1 ANKRD27 BRD3 UBXN10 BNC2 SIX5 HOXD13 XPA FAM138B RNF216-IT1 TMEM200B F2RL2 REEP1
CCDC102A FNBP1 FAM20B CUEDC1 HS1BP3 RYK INAFM2 LINC02268 SMAD4 OPTC THUMPD1 HEPH MBD5 ADH5 RPS6KA5 TSPAN11 GRIP1 TLN1 LSM14A GREM2 COL4A6 PPP1CB RGMA MARVELD1 EBF4
CPXM2 DDR2 LAMA5 LINC01278 LRRC3 HLF PTMS ADAMTSL3 MXRA7 BCL9 GDNF TNFSF12 PIEZO1 IGHMBP2 COL4A5 HOXD11 CALCOCO1 NPY4R ZACN NKX6-1 MITF ZBTB4 ADRB3 CACNB2
